GO term: carboxylic acid biosynthetic process
Species: Canis lupus familiaris
Database: Gene Ontology annotations
Description: The chemical reactions and pathways resulting in the formation of carboxylic acids, any organic acid containing one or more carboxyl (-COOH) groups.
Identifier: GO:0046394
Synonyms: carboxylic acid anabolism; carboxylic acid biosynthesis; carboxylic acid formation; carboxylic acid synthesis
Parent terms: is a carboxylic acid metabolic process; is a small molecule biosynthetic process
Child terms with annotated genes: sulfur amino acid biosynthetic process (7); UDP-glucuronate biosynthetic process (1); uroporphyrinogen III biosynthetic process (1); serine family amino acid biosynthetic process (11); aromatic amino acid biosynthetic process (2); branched-chain amino acid biosynthetic process (3); L-ascorbic acid biosynthetic process (2); carnosine biosynthetic process (1); dicarboxylic acid biosynthetic process (8); N-acetylneuraminate biosynthetic process (3); icosanoid biosynthetic process (18); monocarboxylic acid biosynthetic process (95); proteinogenic amino acid biosynthetic process (40); non-proteinogenic amino acid biosynthetic process (10)
Aspect: biological process
Evidence codes: IEA electronic annotation

Genes annotated directly (1):
- MTHFD1L (methylenetetrahydrofolate dehydrogenase (NADP+ dependent) 1 like): involved in, IEA

Further genes annotated to more specific terms (158):
A0A8I3ML56, A0A8I3MMT1, A0A8I3MNV6, A0A8I3PCY4, ABCD1, ABCD2, ABHD1, ABHD2, ABHD3, ACACA, ACACB, ACLY, ACOT7, ACOT8, ACOX2, ACSBG1, ACSBG2, ACSF3, ACSL4, ACSM3, ACSM5, AGXT, AGXT2, ALDH18A1, ALDH1A1,
ALDH1A3, ALOX12B, ALOX15, ALOX5, ALOX5AP, ALOXE3, ASAH2, ASL, ASNS, ASPA, ASS1, BAAT, BCAT1, BCAT2, BHMT, BHMT2, CAD, CARNS1, CBR4, CBS, CTH, CYP39A1, CYP7A1, CYP7B1, CYP8B1,
DAGLB, DAO, DHRS3, DHRS9, DPYD, ELOVL1, ELOVL2, ELOVL3, ELOVL4, ELOVL5, ELOVL6, ELOVL7, FADS1, FADS2, FADS3, FASN, GAD1, GAD2, GAMT, GATM, GLS, GLUL, GOT1, GULO, HAAO,
HACD1, HACD2, HACD3, HACD4, HACL2, HOGA1, HSD17B10, HSD17B4, HSD17B8, HTD2, KMO, KYNU, LIAS, LIPC, LIPG, LOC119863969, LOC119863976, LOC119868948, LOC119874618, LOC119874631, LOC479821, LOC479822, LOC483960, LPL, LTA4H,
LTC4S, MCAT, ME3, MGST2, MGST3, MIF, MLYCD, MTHFD1, MTR, MTRR, NAGS, NANP, NANS, NDUFAB1, NIT2, NOXRED1, OAT, OTC, OXSM, PAH, PARK7, PCBD1, PLA2G10, PLA2G1B, PLA2G2C,
PNLIPRP3, PRG3, PRXL2B, PSAT1, PSPH, PTGDS, PTGES, PTGES2, PTGIS, PTGS1, PTGS2, PYCR1, PYCR2, PYCR3, RBP1, RGN, SCD, SCD5, SCP2, SDS, SEPHS1, SEPHS2, SGSM2, SHMT1, SHMT2,
TBXAS1, TECR, TECRL, THA1, THNSL2, TMEM135, UGDH, UROS
